GO term: morphogenesis of an epithelial sheet
Species: Canis lupus familiaris
Database: Gene Ontology annotations
Description: The process in which the anatomical structures of an epithelial sheet are generated and organized. An epithelial sheet is a flat surface consisting of closely packed epithelial cells.
Identifier: GO:0002011
Parent terms: is a morphogenesis of an epithelium
Child terms with annotated genes: pericardium morphogenesis (5); closure of optic fissure (2); epiboly (12)
Aspect: biological process
Evidence codes: IBA biological aspect of ancestor; IEA electronic annotation

Genes annotated directly (1):
- PALS1 (protein associated with LIN7 1, MAGUK p55 family member): involved in, IBA; IEA

Further genes annotated to more specific terms (19):
- ARHGAP24 (Rho GTPase activating protein 24)
- ARHGAP35 (Rho GTPase activating protein 35)
- BMP7 (bone morphogenetic protein 7)
- CD44 (CD44 molecule)
- DDR1 (discoidin domain receptor tyrosine kinase 1)
- DLL4 (delta like canonical Notch ligand 4)
- FLRT3 (fibronectin leucine rich transmembrane protein 3)
- HBEGF (heparin binding EGF like growth factor)
- ITGA5 (integrin subunit alpha 5)
- LRG1 (leucine rich alpha-2-glycoprotein 1)
- NOTCH1 (notch receptor 1)
- PDCD10 (programmed cell death 10)
- PDPN (podoplanin)
- PHACTR4 (phosphatase and actin regulator 4)
- PLET1 (placenta expressed transcript 1)
- RHOA (ras homolog family member A)
- SOX11 (SRY-box transcription factor 11)
- TBX20 (T-box transcription factor 20)
- TOR1A (torsin family 1 member A)
